Organism: Homo sapiens
Source: Harmonizome dataset DISEASES Text-mining Gene-Disease Association Evidence Scores
Set type: disease
Association: gene-disease associations from automated text-mining of biomedical literature
Measurement: association by text-mining

Genes (211):
BPI, GADL1, HTR1A, CFAP91, SLC6A4, NDUFV2, BDNF, DEFB107B, PCDHB4, CDH12, DEFB1, NPEPPS, SYT4, DTNBP1, PCDH12, CDH18, COMT, KATNB1, GSK3B, CDH10, KYAT3, TUBA8, SEMA3D, PAFAH1B3, ALG9,
NRG1, INPP1, CLOCK, RGS4, GRID1, IMPA1, TPH2, CDH9, ANK3, CRH, HTR2A, SLC18A1, CDH15, KCNH7, ADARB1, RORB, GRIK3, FEZ1, CINP, CDH8, KCTD12, MAOA, EPHA6, SLC6A3, CHRNA2,
SLC22A16, NTF4, GOLPH3, HPS6, DRD2, PTPN7, BMAL1, EGR3, TRPC3, KAT6B, HTR5A, ALDH4A1, TRH, TSNAX, DEAF1, GABRB1, MFGE8, CHD1L, DBH, DAO, DRD3, GRIA1, SRPX2, SNAP25, GABRB2,
PURA, MARCKS, DPYSL3, GRIA2, KPNA1, ANKK1, EGR4, DISC1, GABRA5, SULT4A1, CACNB2, MAOB, NRXN3, AUTS2, AK2, PRG4, SP8, ST3GAL1, LDB1, CRHBP, PCDH10, CYP2C19, SRCIN1, CARS1, UBD,
SPR, AMY1B, AMY1C, AMY1A, NPAS2, XG, PIR, RASGRP1, KIF1A, DRD1, DIO1, POMC, PTPRG, ATP2A2, HTR4, KMO, MIER1, ATP1A3, IL2RB, PER2, RAP1GAP, GRM3, DAOA, AANAT, PER1,
GSK3A, RBFOX1, DRD4, SLC18A2, CYP1A2, EEF2, P2RX7, BSN, NR1I2, HOMER1, ZNF436, NTRK2, ADCYAP1, GRM4, PCNT, NGF, HRH1, OXT, CRY1, NR3C1, PGRMC1, KCNN3, STYK1, TMTC1, NRCAM,
PNP, MC2R, PPIG, CDH11, UGT2B7, VIT, BCO1, CACNA1C, DPYSL2, NR4A2, HTR2C, CRP, AGPS, FGA, RACK1, NSF, ATXN7, S100B, KCNQ2, MID2, B3GAT2, SUCLG2, CYP2D7, ATP1A2, PER3,
TRPC1, CYP2D6, HEXA, FADS1, PRODH, RNASE2, MIXL1, EGR2, TFAP2A, PNPLA2, TNFRSF14, DNAJB1, GPR162, PNOC, TP73, SLC6A2, PADI4, FBP1, NCR3, PAFAH1B1, GART, CDH13, MMP12, GNAL, PLA2G4A,
KAT5, IVD, GAD1, HRAS, POLG, IARS1, CCL2, CRYZ, ALDH2, XBP1, TACR1

Gene set: bipolar disorder
A mood disorder that involves alternating periods of mania and depression. (Human Disease Ontology, DOID_3312)
